# Cocaine-Related Disorders

Organism: Rattus norvegicus
Source: Rat Genome Database disease ontology annotations
Evidence codes: IDA direct assay; IEP expression pattern; IMP mutant phenotype; ISO sequence orthology

Disorders related or resulting from use of cocaine.

Genes annotated directly (139):
- Homer2 (homer scaffold protein 2): ISO from CTD PMID:15545022
- Gabra2 (gamma-aminobutyric acid type A receptor subunit alpha 2): ISO from CTD PMID:19833324
- Oprk1 (opioid receptor, kappa 1): ISO from CTD PMID:18575850
- Comt (catechol-O-methyltransferase): ISO from CTD PMID:18704099
- Smurf1 (SMAD specific E3 ubiquitin protein ligase 1): ISO from CTD PMID:30158054
- Jund (JunD proto-oncogene, AP-1 transcription factor subunit): ISO from CTD PMID:17898221
- Cdk5 (cyclin-dependent kinase 5): ISO PMID:11268215
- Mecp2 (methyl CpG binding protein 2): ISO from CTD PMID:20711185 | treatment, IMP PMID:20711185
- Bdnf (brain-derived neurotrophic factor): ISO from CTD PMID:14973246 | severity, IMP PMID:23583595 | susceptibility, IMP PMID:23583595
- Mir301b (microRNA 301b): ISO from CTD PMID:20643829
- Crhr1 (corticotropin releasing hormone receptor 1): IEP PMID:12576179; ISO from CTD PMID:19339610
- Cckbr (cholecystokinin B receptor): ISO from CTD PMID:9922984
- Tacr3 (tachykinin receptor 3): ISO from CTD PMID:18422838
- Bdnf<em1Sage>: severity, IMP PMID:23583595
- Hdac4 (histone deacetylase 4): ISO from CTD PMID:17988634
- Prmt8 (protein arginine methyltransferase 8): ISO PMID:27506785
- Tyk2 (tyrosine kinase 2): ISO from CTD PMID:18438686
- Htr3b (5-hydroxytryptamine receptor 3B): susceptibility, ISO PMID:20838391
- Mir337 (microRNA 337): ISO from CTD PMID:20643829
- Ice2 (interactor of little elongation complex ELL subunit 2): ISO from CTD PMID:18438686
- Abat (4-aminobutyrate aminotransferase): treatment, IMP PMID:22128851
- Mir212 (microRNA 212): ISO from CTD PMID:20613834
- Arc (activity-regulated cytoskeleton-associated protein): ISO from CTD PMID:18311559
- Klhl5 (kelch-like family member 5): ISO from CTD PMID:18438686
- Drd3 (dopamine receptor D3): ISO from CTD PMID:10523822
- Htr1b (5-hydroxytryptamine receptor 1B): ISO from CTD PMID:17509084
- Mir488 (microRNA 488): ISO from CTD PMID:20643829
- Dnah8 (dynein, axonemal, heavy chain 8): ISO from CTD PMID:18438686
- Mir544 (microRNA 544): ISO from CTD PMID:20643829
- Mapk1 (mitogen activated protein kinase 1): ISO from CTD PMID:16407894
- Drd1 (dopamine receptor D1): ISO from CTD PMID:15295029
- Grin1 (glutamate ionotropic receptor NMDA type subunit 1): ISO from CTD PMID:16014726
- Slc6a3 (solute carrier family 6 member 3): ISO from CTD PMID:11320258
- Mir186 (microRNA 186): ISO from CTD PMID:20643829
- Camk4 (calcium/calmodulin-dependent protein kinase IV): ISO from CTD PMID:19001277
- Homer1 (homer scaffold protein 1): ISO from CTD PMID:16160706
- Grm2 (glutamate metabotropic receptor 2): IMP PMID:28700935
- Nr3c1 (nuclear receptor subfamily 3, group C, member 1): ISO from CTD PMID:12805318
- Fdft1 (farnesyl diphosphate farnesyl transferase 1): ISO from CTD PMID:17205118
- Snca (synuclein alpha): ISO PMID:12684441; ISO from CTD PMID:18055133
- Npy2r (neuropeptide Y receptor Y2): ISO from CTD PMID:18828811
- Syt13 (synaptotagmin 13): ISO from CTD PMID:18438686
- Avp (arginine vasopressin): susceptibility, ISO PMID:24766650
- Camk2b (calcium/calmodulin-dependent protein kinase II beta): ISO from CTD PMID:17205118
- Lhb (luteinizing hormone subunit beta): ISO from CTD PMID:12893845
- Manea (mannosidase, endo-alpha): ISO from CTD PMID:18438686
- Ilk (integrin-linked kinase): ISO from CTD PMID:18702665
- Hdac5 (histone deacetylase 5): ISO from CTD PMID:17988634
- Ces1d (carboxylesterase 1D): ISO from CTD PMID:12679808
- Calm2 (calmodulin 2): ISO from CTD PMID:17205118
- Gcc1 (GRIP and coiled-coil domain containing 1): ISO from CTD PMID:17205118
- Prmt1 (protein arginine methyltransferase 1): ISO PMID:27506785
- Fos (Fos proto-oncogene, AP-1 transcription factor subunit): IEP PMID:14741756; ISO from CTD PMID:17276011
- Ehmt2 (euchromatic histone lysine methyltransferase 2): ISO from CTD PMID:20056891
- Npy (neuropeptide Y): ISO from CTD PMID:19063928
- Prmt9 (protein arginine methyltransferase 9): ISO PMID:27506785
- Mir137 (microRNA 137): ISO from CTD PMID:20643829
- Lrrc7 (leucine rich repeat containing 7): ISO from CTD PMID:18438686
- Slc1a2 (solute carrier family 1 member 2): ISO from CTD PMID:19625514
- Sigmar1 (sigma non-opioid intracellular receptor 1): ISO from CTD PMID:12736327
- Srcin1 (SRC kinase signaling inhibitor 1): ISO from CTD PMID:27506785
- Gphn (gephyrin): ISO from CTD PMID:22253714
- Fgf2 (fibroblast growth factor 2): ISO from CTD PMID:19014962
- Slc6a4 (solute carrier family 6 member 4): ISO from CTD PMID:11320258 | susceptibility, ISO PMID:20838391
- Crhbp (corticotropin releasing hormone binding protein): ISO from CTD PMID:17437087 | susceptibility, ISO PMID:24766650
- Grk2 (G protein-coupled receptor kinase 2): ISO PMID:23727505
- Smad3 (SMAD family member 3): ISO from CTD PMID:27422367
- Ghrl (ghrelin and obestatin prepropeptide): ISO from CTD PMID:17407494
- Nr3c2 (nuclear receptor subfamily 3, group C, member 2): susceptibility, ISO PMID:24766650
- Mir130a (microRNA 130a): ISO from CTD PMID:20643829
- Pomc (proopiomelanocortin): ISO from CTD PMID:11750770
- Smad5 (SMAD family member 5): ISO from CTD PMID:30158054
- Prmt2 (protein arginine methyltransferase 2): ISO PMID:27506785
- Ago2 (argonaute RISC catalytic component 2): ISO from CTD PMID:20643829
- Hcrt (hypocretin neuropeptide precursor): ISO from CTD PMID:16357203
- Mir500 (microRNA 500): ISO from CTD PMID:20643829
- Oprm1 (opioid receptor, mu 1): ISO from CTD PMID:12815747
- Fryl (FRY like transcription coactivator): ISO PMID:27506785
- Drd2 (dopamine receptor D2): IDA PMID:18284941; ISO from CTD PMID:10900248
- Sncg (synuclein, gamma): IMP PMID:20579003
- Mir665 (microRNA 665): ISO from CTD PMID:20643829
- Runx2 (RUNX family transcription factor 2): ISO from CTD PMID:30158054
- Mir138-1 (microRNA 138-1): ISO from CTD PMID:20643829
- Apol2 (apolipoprotein L2): ISO from CTD PMID:17205118
- Atp9b (ATPase phospholipid transporting 9B): ISO from CTD PMID:18438686
- Ngf (nerve growth factor): ISO from CTD PMID:17715210
- Gabbr1 (gamma-aminobutyric acid type B receptor subunit 1): ISO from CTD PMID:22253714
- Gad2 (glutamate decarboxylase 2): ISO from CTD PMID:22253714
- Smarca4 (SWI/SNF related BAF chromatin remodeling complex subunit ATPase 4): ISO from CTD PMID:27422367
- Crhr2 (corticotropin releasing hormone receptor 2): ISO from CTD PMID:17437087
- Tenm3 (teneurin transmembrane protein 3): ISO from CTD PMID:18438686
- Mxd1 (max dimerization protein 1): ameliorates, ISO PMID:27506785
- Smad1 (SMAD family member 1): ISO from CTD PMID:30158054
- Rhoa (ras homolog family member A): ISO from CTD PMID:30158054
- Pdyn (prodynorphin): IEP PMID:8840025; IMP PMID:24816773; ISO PMID:11992566; 1 more
- Mir324 (microRNA 324): ISO from CTD PMID:20643829
- Grm5 (glutamate metabotropic receptor 5): ISO from CTD PMID:20826661
- Htr1a (5-hydroxytryptamine receptor 1A): ISO from CTD PMID:11853856
- Prmt5 (protein arginine methyltransferase 5): ISO PMID:27506785
- Gdnf (glial cell derived neurotrophic factor): ISO from CTD PMID:14622243
- Calm1 (calmodulin 1): ISO from CTD PMID:17205118
- Creb1 (cAMP responsive element binding protein 1): ISO from CTD PMID:11717377
- Npsr1 (neuropeptide S receptor 1): treatment, IMP PMID:22982682
- Crh (corticotropin releasing hormone): IEP PMID:12782395; ISO from CTD PMID:10516337
- Rps6ka5 (ribosomal protein S6 kinase A5): ISO from CTD PMID:16339038
- Esr2 (estrogen receptor 2): ISO from CTD PMID:17133264
- Gria2 (glutamate ionotropic receptor AMPA type subunit 2): ISO from CTD PMID:18945913
- Gria1 (glutamate ionotropic receptor AMPA type subunit 1): ISO from CTD PMID:14684464
- Mir154 (microRNA 154): ISO from CTD PMID:20643829
- Fosb (FosB proto-oncogene, AP-1 transcription factor subunit): ISO from CTD PMID:12657709
- Mir136 (microRNA 136): ISO from CTD PMID:20643829
- Usp46 (ubiquitin specific peptidase 46): ISO PMID:27506785
- Hcrtr1 (hypocretin receptor 1): ISO from CTD PMID:16357203
- Ces2h (carboxylesterase 2H): ISO from CTD PMID:19710369
- Ntrk2 (neurotrophic receptor tyrosine kinase 2): ISO from CTD PMID:20826313
- Nps (neuropeptide S): ISO from CTD PMID:19339610
- Bche (butyrylcholinesterase): ISO from CTD PMID:18292872
- Gabrg2 (gamma-aminobutyric acid type A receptor subunit gamma 2): ISO from CTD PMID:22253714
- Gad1 (glutamate decarboxylase 1): ISO from CTD PMID:22253714
- Grk3 (G protein-coupled receptor kinase 3): ISO PMID:23727505
- Grm2<em1>: IMP PMID:28700935
- Cartpt (CART prepropeptide): ISO from CTD PMID:20886038
- Htr2a (5-hydroxytryptamine receptor 2A): ISO from ClinVar; ISO from CTD PMID:11259563
- Mapk3 (mitogen activated protein kinase 3): ISO from CTD PMID:20692647
- Cnr1 (cannabinoid receptor 1): ISO from CTD PMID:16314880
- Cobll1 (cordon-bleu WH2 repeat protein-like 1): ISO PMID:27506785
- Ccser1 (coiled-coil serine-rich protein 1): ISO from CTD PMID:18438686
- Prmt6 (protein arginine methyltransferase 6): ISO from CTD PMID:27506785 | treatment, IEP PMID:27506785; ISO PMID:27506785
- Mir148b (microRNA 148b): ISO from CTD PMID:20643829
- Scarb1 (scavenger receptor class B, member 1): ISO from CTD PMID:17205118
- Chrm5 (cholinergic receptor, muscarinic 5): ISO from CTD PMID:13130510
- Galr1 (galanin receptor 1): susceptibility, ISO PMID:24766650
- Grk5 (G protein-coupled receptor kinase 5): ISO PMID:23727505
- Prl (prolactin): ISO from CTD PMID:15064918
- Egr1 (early growth response 1): ISO from CTD PMID:16157275 | treatment, IEP PMID:21309948; IEP PMID:25309368
- Gpsm1 (G-protein signaling modulator 1): ISO from CTD PMID:15091342
- Camk2a (calcium/calmodulin-dependent protein kinase II alpha): ISO from CTD PMID:14725635
- Cfl1 (cofilin 1): IEP PMID:27018876
- Fyn (FYN proto-oncogene, Src family tyrosine kinase): ameliorates, ISO PMID:35185557

Further genes annotated to more specific terms (40):
Acvr2a, Ankk1, Bmal1, Ccl5, Cd40lg, Chrna3, Chrna5, Chrna6, Chrnb3, Chrnb4, Clock, Cnr2, Cry1, Dagla, Faah, Fkbp5, Gabrd, Grin2b, Gstp1, Htr2c, Htr3a, Mb, Mgll, Napepld, Npas2,
Npy1r, Nsf, Oprd1, Oprl1, Oprl1<m1Hubr>, Per1, Per2, Pnoc, Ppbp, Rabep2, Sirt1, Sirt2, Tlr2, Tph2, Trpv1

Identifier: DOID:9005632
Synonyms: cocaine-related disorder
Parent terms: is a substance-related disorder
Child terms with annotated genes: cocaine abuse (39); cocaine dependence (68)
